Organism: Homo sapiens
Source: miEAA, NPInter mature

microRNAs (25):
- hsa-miR-18a-3p
- hsa-miR-18b-3p
- hsa-miR-1911-3p
- hsa-miR-27a-3p
- hsa-miR-27b-3p
- hsa-miR-29a-3p
- hsa-miR-29b-2-5p
- hsa-miR-29c-3p
- hsa-miR-3065-3p
- hsa-miR-3121-3p
- hsa-miR-3148
- hsa-miR-3163
- hsa-miR-340-3p
- hsa-miR-410-3p
- hsa-miR-4735-3p
- hsa-miR-513a-3p
- hsa-miR-518a-3p
- hsa-miR-518b
- hsa-miR-518c-3p
- hsa-miR-518d-3p
- hsa-miR-518f-3p
- hsa-miR-548c-3p
- hsa-miR-589-3p
- hsa-miR-607
- hsa-miR-885-3p

microRNA set: SULT4A1
